Relations of Homo sapiens HSPA4L in curated interaction databases, through Pathway Commons

HSPA4L interacts with AAR2 (BioGRID) [PMID 28515276]; AATK (IntAct/BioGRID) [PMID 35384245]; ALK (IntAct/BioGRID) [PMID 35384245]; ANLN (BioGRID) [PMID 31586073]; APBB1 (IntAct) [PMID 24284412]; APEH (BioGRID) [PMID 22863883]; ARF6 (IntAct) [PMID 17353931]; ARHGAP40 (BioGRID) [PMID 32203420]; ARHGEF1 (BioGRID) [PMID 35831314]; ARHGEF10L (BioGRID) [PMID 32203420]; ARMC5 (BioGRID) [PMID 35687106]; ATXN3 (BioGRID) [PMID 29111377, 30455355]; AURKB (BioGRID) [PMID 31586073]; BAP1 (BioGRID) [PMID 35446349]; BIRC3 (BioGRID) [PMID 30948266]; BRAF (BioGRID) [PMID 27034005]; BRCA1 (BioGRID) [PMID 26831064]; BRD4 (BioGRID) [PMID 31239290]; CALU (BioGRID) [PMID 26344197]; CAMKK2 (BioGRID) [PMID 36736316]; CBFB (IntAct/BioGRID) [PMID 34591612]; CCAR1 (BioGRID) [PMID 35271311]; CCNF (BioGRID) [PMID 36114006]; CDC25C (BioGRID) [PMID 28675297]; CDC34 (BioGRID) [PMID 29564676].
HSPA4L interacts with CEBPG (BioGRID) [PMID 35831314]; CFTR (IntAct/BioGRID) [PMID 26618866, 36012204]; CGAS (IntAct/BioGRID) [PMID 30833792]; CHMP4C (BioGRID) [PMID 31586073]; CIC (BioGRID) [PMID 29844126]; CLEC16A (BioGRID) [PMID 36538041]; CLUH (BioGRID) [PMID 35831314]; COPS5 (BioGRID) [PMID 31950832]; CORO1B (BioGRID) [PMID 35831314]; CPEB1 (IntAct/BioGRID) [PMID 35140242]; CREB1 (IntAct/BioGRID) [PMID 35140242]; CUL3 (BioGRID) [PMID 35563538]; DHX9 (BioGRID) [PMID 26344197]; DIAPH1 (BioGRID) [PMID 22939629]; DNAJA1 (BioGRID) [PMID 26344197]; DNAJA2 (BioGRID) [PMID 26344197]; DNAJA4 (BioGRID) [PMID 26344197]; DNAJB1 (BioGRID) [PMID 26344197, 35271311]; DNAJB2 (BioGRID) [PMID 33957083]; DNAJC10 (BioGRID) [PMID 26344197]; DNAJC2 (BioGRID) [PMID 26344197]; DNAJC7 (BioGRID) [PMID 35271311]; DNAJC8 (BioGRID) [PMID 26344197]; DNAJC9 (BioGRID) [PMID 26344197]; DOK2 (IntAct/BioGRID) [PMID 17353931].
HSPA4L interacts with DUSP10 (BioGRID) [PMID 28675297]; DUT (BioGRID) [PMID 26344197]; DYNC1H1 (BioGRID) [PMID 35831314]; DYNC1LI1 (BioGRID) [PMID 35831314]; ECT2 (BioGRID) [PMID 31586073]; EDEM3 (BioGRID) [PMID 28366632]; EGFR (IntAct/BioGRID) [PMID 35384245]; EIF6 (IntAct) [PMID 17353931]; ELOB (BioGRID) [PMID 35831314]; EPB41L1 (BioGRID) [PMID 35831314]; EPHA10 (IntAct/BioGRID) [PMID 35384245]; EPHA8 (IntAct/BioGRID) [PMID 35384245]; EPM2A (BioGRID) [PMID 28675297]; ERBB2 (IntAct/BioGRID) [PMID 35384245]; ESR1 (BioGRID) [PMID 27483141]; EZR (BioGRID) [PMID 26344197]; FAF1 (BioGRID) [PMID 28443643]; FGD5 (BioGRID) [PMID 32203420]; FGFR1 (IntAct/BioGRID) [PMID 35384245]; FGFR3 (IntAct/BioGRID) [PMID 35384245]; FKBP14 (BioGRID) [PMID 26344197]; FLT4 (IntAct/BioGRID) [PMID 35384245]; FZR1 (BioGRID) [PMID 33306668]; GABARAPL2 (IntAct) [PMID 20562859]; GARS1 (BioGRID) [PMID 22863883].
HSPA4L interacts with GLDC (BioGRID) [PMID 34244482]; GLI2 (IntAct/BioGRID) [PMID 35140242]; GLMN (BioGRID) [PMID 35831314]; GRB10 (IntAct/BioGRID) [PMID 31980649]; GRIPAP1 (BioGRID) [PMID 35831314]; GRPEL1 (BioGRID) [PMID 26344197]; GRWD1 (BioGRID) [PMID 29991511]; GSPT1 (BioGRID) [PMID 35831314]; H2AC4 (BioGRID) [PMID 27248496]; H2AC8 (BioGRID) [PMID 27248496]; H4C1 (BioGRID) [PMID 27248496]; H4C11 (BioGRID) [PMID 27248496]; H4C12 (BioGRID) [PMID 27248496]; H4C13 (BioGRID) [PMID 27248496]; H4C14 (BioGRID) [PMID 27248496]; H4C15 (BioGRID) [PMID 27248496]; H4C16 (BioGRID) [PMID 27248496]; H4C2 (BioGRID) [PMID 27248496]; H4C3 (BioGRID) [PMID 27248496]; H4C4 (BioGRID) [PMID 27248496]; H4C5 (BioGRID) [PMID 27248496]; H4C6 (BioGRID) [PMID 27248496]; H4C8 (BioGRID) [PMID 27248496]; H4C9 (BioGRID) [PMID 27248496]; HECTD1 (BioGRID) [PMID 33711283].
HSPA4L interacts with HEXIM1 (BioGRID) [PMID 29845934]; HINT1 (BioGRID) [PMID 26344197]; HLA-B (IntAct) [PMID 17353931]; HNF1A (IntAct/BioGRID) [PMID 35140242]; HNF4A (BIND) [PMID 14988562]; HSF1 (IntAct/BioGRID) [PMID 25036637, 36339263]; HSPA2 (BioGRID) [PMID 33957083]; HSPA4 (BioGRID) [PMID 35831314]; HSPA5 (IntAct/BioGRID) [PMID 26496610, 33957083, 35271311, 36042349]; HSPA8 (IntAct/BioGRID) [PMID 25036637, 25864199, 26344197, 27684187, 29568061, 35271311]; HSPA9 (BioGRID) [PMID 26344197]; HSPE1 (BioGRID) [PMID 26344197]; IFI16 (IntAct/BioGRID) [PMID 25665578]; IFITM3 (IntAct/BioGRID) [PMID 30833792]; IGF1R (IntAct/BioGRID) [PMID 35384245]; INSR (IntAct/BioGRID) [PMID 35384245]; IPO7 (BioGRID) [PMID 22863883]; IRAK1 (IntAct/BioGRID) [PMID 32707033]; ITSN1 (IntAct/BioGRID) [PMID 32203420]; JUN (IntAct) [PMID 25609649]; JUP (BioGRID) [PMID 35831314]; KATNIP (IntAct) [PMID 26714646]; KIAA1549 (BioGRID) [PMID 27034005]; KIF14 (BioGRID) [PMID 31586073]; KIF20A (BioGRID) [PMID 31586073].
HSPA4L interacts with KIF2A (BioGRID) [PMID 35831314]; KLC2 (BioGRID) [PMID 35831314]; KLF16 (IntAct/BioGRID) [PMID 35140242]; KLF8 (IntAct/BioGRID) [PMID 35140242]; KRT8 (IntAct/BioGRID) [PMID 17353931]; LARP7 (BioGRID) [PMID 29845934]; LATS2 (IntAct/BioGRID) [PMID 32707033]; LIG1 (BioGRID) [PMID 35831314]; LMBR1L (BioGRID) [PMID 31073040]; LMNB1 (BioGRID) [PMID 35831314]; LRRK2 (IntAct) [PMID 31046837]; LUC7L2 (BioGRID) [PMID 22863883]; MAGOH (IntAct/BioGRID) [PMID 26496610]; MAP1LC3A (IntAct) [PMID 20562859]; MAP1LC3B (IntAct) [PMID 20562859]; MAP2K3 (IntAct/BioGRID) [PMID 31980649]; MAPK6 (IntAct/BioGRID) [PMID 26972000]; MAPT (IntAct) [PMID 35063084]; MCC (IntAct) [PMID 17353931]; MCM3 (BioGRID) [PMID 35831314]; MCM5 (BioGRID) [PMID 35831314]; METTL21A (BioGRID) [PMID 23349634, 33961781]; METTL3 (IntAct/BioGRID) [PMID 29507755]; MORF4L2 (BioGRID) [PMID 35831314]; MSN (BioGRID) [PMID 26344197].
HSPA4L interacts with MSRA (BioGRID) [PMID 32456285]; MTCH2 (BioGRID) [PMID 32877691]; MYC (BioGRID) [PMID 35013218]; MYCN (BioGRID) [PMID 35013218]; NAPA (BioGRID) [PMID 26344197]; NEDD8 (BioGRID) [PMID 34642328]; NFYA (BioGRID) [PMID 35831314]; NR2C2 (BioGRID) [PMID 30463901]; NTRK1 (IntAct/BioGRID) [PMID 25921289, 35384245]; NTRK3 (IntAct/BioGRID) [PMID 35384245]; NUBP2 (BioGRID) [PMID 22939629]; NUP188 (BioGRID) [PMID 22939629]; OGA (BioGRID) [PMID 35831314]; OSBP (BioGRID) [PMID 35831314]; OTUB1 (IntAct) [PMID 26752685]; PAIP1 (BioGRID) [PMID 26344197]; PARN (BioGRID) [PMID 35831314]; PAXIP1 (BioGRID) [PMID 22990118]; PDHA1 (BioGRID) [PMID 35831314]; PDHB (BioGRID) [PMID 35831314]; PHLDA1 (HPRD) [PMID 17024176]; PIH1D1 (BioGRID) [PMID 28515276]; PLEKHG4 (IntAct/BioGRID) [PMID 32203420]; PPP1R11 (BioGRID) [PMID 26344197]; PPP2R2A (BioGRID) [PMID 22863883].
HSPA4L interacts with PPP3CA (BioGRID) [PMID 35831314]; PRC1 (BioGRID) [PMID 31586073]; PRKAB1 (IntAct) [PMID 17353931]; PRKN (BioGRID) [PMID 35256949, 35509820, 35987950]; PRMT1 (BioGRID) [PMID 34728620]; PRNP (IntAct/BioGRID) [PMID 29791485]; PSAP (BioGRID) [PMID 35831314]; PSMD14 (BioGRID) [PMID 35530310]; PTEN (BioGRID) [PMID 31685992]; PTPN12 (BioGRID) [PMID 28675297]; PTPRR (BioGRID) [PMID 27432908, 28675297]; PUS7 (BioGRID) [PMID 22863883]; RANBP3 (BioGRID) [PMID 22863883]; RASGRP1 (BioGRID) [PMID 35271311]; RBMX (BioGRID) [PMID 35831314]; RBX1 (BioGRID) [PMID 30349055]; RC3H1 (BioGRID) [PMID 30209976]; RC3H2 (BioGRID) [PMID 30209976]; RCN1 (BioGRID) [PMID 26344197]; RECQL4 (BioGRID) [PMID 29229926]; RHOA (IntAct) [PMID 34591642]; RIN3 (IntAct) [PMID 32552912]; RIPK4 (IntAct/BioGRID) [PMID 26972000]; RMND5A (BioGRID) [PMID 29911972]; RNF213 (BioGRID) [PMID 35831314].
HSPA4L interacts with RNF43 (BioGRID) [PMID 35676246]; ROR2 (IntAct/BioGRID) [PMID 35384245]; ROS1 (IntAct/BioGRID) [PMID 35384245]; RPA1 (BioGRID) [PMID 35831314]; RPS6KB1 (BioGRID) [PMID 35831314]; RPS6KB2 (BioGRID) [PMID 25324306]; RUFY1 (BioGRID) [PMID 36282215]; SCLT1 (IntAct/BioGRID) [PMID 26638075]; SEC23A (BioGRID) [PMID 22863883]; SF1 (IntAct) [PMID 26420826]; SGTA (IntAct/BioGRID) [PMID 25036637, 35543156]; SIRT6 (BioGRID) [PMID 34244565]; SLK (BioGRID) [PMID 35831314]; SMYD2 (IntAct/BioGRID) [PMID 24981860]; SNCA (IntAct/BioGRID) [PMID 31980649, 36634849]; SP1 (IntAct/BioGRID) [PMID 35140242]; SRF (IntAct) [PMID 35016035]; SSH1 (BioGRID) [PMID 28675297]; STAT1 (BioGRID) [PMID 22863883]; STIP1 (BioGRID) [PMID 33239621]; STK40 (BioGRID) [PMID 28089446]; STUB1 (IntAct/BioGRID) [PMID 25036637]; TAB1 (IntAct) [PMID 14743216]; TAGLN2 (BioGRID) [PMID 26344197]; TAGLN3 (BioGRID) [PMID 26344197].
HSPA4L interacts with TCEAL1 (BioGRID) [PMID 17353931]; TCF7L2 (IntAct/BioGRID) [PMID 30833792]; TERF2 (BioGRID) [PMID 20811636]; TFG (BioGRID) [PMID 35831314]; TGOLN2 (BioGRID) [PMID 35696571]; TIMP2 (IntAct) [PMID 17353931]; TKT (BioGRID) [PMID 26344197]; TP53 (IntAct/BioGRID) [PMID 32807901, 35140242]; TRAF6 (IntAct) [PMID 17353931]; TRIM25 (BioGRID) [PMID 29117863]; TRIM67 (BioGRID) [PMID 36215168]; TTC1 (IntAct/BioGRID) [PMID 25036637]; TTC4 (BioGRID) [PMID 26344197]; TUSC2 (IntAct/BioGRID) [PMID 17353931, 33961781]; TXNIP (BioGRID) [PMID 29378950]; UBA6 (BioGRID) [PMID 35831314]; UBAC1 (BioGRID) [PMID 35831314]; UBE2M (BioGRID) [PMID 28581483]; UBL7 (BioGRID) [PMID 26344197]; USF2 (IntAct/BioGRID) [PMID 17353931]; USP11 (BioGRID) [PMID 33567341]; USP48 (BioGRID) [PMID 35831314]; VPS26A (BioGRID) [PMID 22939629]; WDR76 (BioGRID) [PMID 27248496, 31353912]; YAP1 (IntAct/BioGRID) [PMID 24366813, 25796446].
HSPA4L interacts with ZRANB1 (BioGRID) [PMID 35944360].